Organism: Homo sapiens
Source: DISEASES (Jensen lab), knowledge channel; confidence from 1 to 5

Genes annotated directly (2):
- FLNB (filamin B): confidence 5, MedlinePlus
- MYH3 (myosin heavy chain 3): confidence 5, MedlinePlus

Term: spondylocarpotarsal synostosis syndrome
A bone development disease that is characterized by postnatal progressive vertebral fusions frequently manifesting as block vertebrae, contributing to an undersized trunk and a disproportionate short stature, scoliosis, lordosis, carpal and tarsal synostosis, with club feet and a mild facial dysmorphism, and that has material basis in autosomal recessive inheritance of homozygous or compound heterozygous mutation in the filamin B (FLNB) gene on chromosome 3p14.3.
Identifier: DOID:0090116
Synonyms: congenital scoliosis with unilateral unsegmented bar; congenital synspondylism; SCT; SCT syndrome; spondylocarpotarsal syndrome; spondylocarpotarsal synostosis
Parent terms: is a autosomal recessive disease; is a scoliosis; is a synostosis; is a syndrome; is a Multiple Abnormalities
